Organism: Rattus norvegicus
Source: miEAA, GO Annotations indirect mature

microRNAs (1):
- rno-miR-34a-5p

microRNA set: central nervous system neuron differentiation (GO:0021953)
